# dimethylarginine transmembrane transporter activity

Organism: Bos taurus
Source: Gene Ontology annotations
Aspect: molecular function
Evidence codes: IEA electronic annotation

Enables the transfer of dimethylarginine from one side of a membrane to the other.

Genes annotated directly (1):
- SLC25A45 (solute carrier family 25 member 45): enables, IEA

Identifier: GO:7770027
Parent terms: is a transmembrane transporter activity
